Organism: Xenopus laevis
Source: Gene Ontology annotations
Aspect: biological process
Evidence codes: IEA electronic annotation

Genes annotated directly (2):
- uros.L: acts upstream of or within, IEA
- uros.S: acts upstream of or within, IEA

GO term: uroporphyrinogen III biosynthetic process
The chemical reactions and pathways resulting in the formation of uroporphyrinogen III.
Identifier: GO:0006780
Synonyms: uroporphyrinogen III anabolism; uroporphyrinogen III biosynthesis; uroporphyrinogen III formation; uroporphyrinogen III synthesis
Parent terms: is a porphyrin-containing compound biosynthetic process; is a carboxylic acid biosynthetic process; is a uroporphyrinogen III metabolic process
